Relations of Homo sapiens SPATA16 in MSigDB transcription factor motif sets, through Pathway Commons

SPATA16 has its expression controlled by JUN.